Organism: Aspergillus nidulans FGSC A4
Source: Gene Ontology annotations
Aspect: biological process
Evidence codes: IBA biological aspect of ancestor

Genes annotated directly (1):
- ANIA_11058 (uncharacterized protein): involved in, IBA

GO term: cellular response to sulfate starvation
Any process that results in a change in state or activity of a cell (in terms of movement, secretion, enzyme production, gene expression, etc.) as a result of deprivation of sulfate.
Identifier: GO:0009970
Synonyms: cellular response to sulphate starvation
Parent terms: is a cellular response to starvation
